DAPK1-calmodulin complex (GO:1990722)
Rattus norvegicus, miEAA, GO Annotations indirect mature

microRNAs (3):
rno-miR-181d-3p rno-let-7a-5p rno-miR-1-3p
